Asperger Syndrome
Homo sapiens, Harmonizome dataset DisGeNET Gene-Disease Associations

An autism spectrum disorder that is characterized by significant difficulties in social interaction, along with restricted and repetitive patterns of behavior and interests. It differs from other autism spectrum disorders by its relative preservation of linguistic and cognitive development. (Human Disease Ontology, DOID_0050432)

Link: https://www.disgenet.org/browser/0/1/0/C0236792
Set type: disease
Association: gene-disease associations curated from genetic association studies
Measurement: genetic association by data aggregation from genome-wide association and other genetic association studies

Genes (16):
ARSD, BDNF, CTSL, DISC1, GABRB3, MECP2, MTHFR, NLN, NOS1, NOS2, NRXN1, OXTR, SHANK3, SLC6A4, TSNAX, VIP
